femoral nerve
Mus musculus, Alliance of Genome Resources curated wild-type expression

Identifier: EMAPA:35343
Parent terms: is a peripheral nerve; part of peripheral nervous system
Aspect: anatomical structure

Genes expressed here (4):
- Mag (myelin-associated glycoprotein): (TS28, RNA in situ) PMID:10103075
- Cd9 (CD9 antigen): (TS28, immunohistochemistry) PMID:8838570
- L1cam (L1 cell adhesion molecule): (TS28, RNA in situ) PMID:10103075; (TS28, western) PMID:10103075
- Chl1 (cell adhesion molecule L1-like): (TS28, RNA in situ) PMID:10103075; (TS28, western) PMID:10103075
